Disease: Congenital disorder of glycosylation, type IICC
Species: Rattus norvegicus
Database: Rat Genome Database disease ontology annotations
Description: A congenital disorder of glycosylation caused by homozygous or compound heterozygous mutation in the UGGT1 gene on chromosome 2q14.
Identifier: DOID:9009399
Synonyms: CDG2CC; CDG IIcc; CDGIICC
Parent terms: is a congenital disorder of glycosylation type II
Evidence codes: ISO sequence orthology

Genes annotated directly (1):
- Uggt1 (UDP-glucose glycoprotein glucosyltransferase 1): ISO from OMIM; ISO from ClinVar PMID:25741868
